GO term: thiamine triphosphate phosphatase activity
Species: Bos taurus
Database: Gene Ontology annotations
Description: Catalysis of the reaction: H2O + thiamine triphosphate = thiamine diphosphate + H+ + phosphate.
Identifier: GO:0050333
Parent terms: is a pyrophosphatase activity
Aspect: molecular function
Evidence codes: IBA biological aspect of ancestor; IEA electronic annotation; ISS sequence or structural similarity

Genes annotated directly (1):
- THTPA (thiamine triphosphatase): enables, IEA; ISS; IBA
